Organism: Homo sapiens
Source: DisGeNET, all sources
Class: Neoplastic Process

Score below 0.1, mostly text-mined (6):
BRAF, FGFR2, HRAS, NRAS, SDC1, SMO

Disease: Solid/Multicystic Ameloblastoma
UMLS: C1513734
